Compound: alpha-MANGOSTIN
Species: Homo sapiens
Database: Probes & Drugs

Targets (37):
- USP2 (ubiquitin specific peptidase 2): biochemical pActivity 5.0
- SMPD1 (sphingomyelin phosphodiesterase 1): biochemical pActivity 4.85
- MGAM2 (maltase-glucoamylase 2 (putative)): biochemical pActivity 5.19
- AKR1B1 (aldo-keto reductase family 1 member B): biochemical pActivity 5.39
- CYP19A1 (cytochrome P450 family 19 subfamily A member 1): biochemical pActivity 4.68
- CYP3A4 (cytochrome P450 family 3 subfamily A member 4): biochemical pActivity 4.4
- KDM1A (lysine demethylase 1A): biochemical pActivity 5.55
- TP53 (tumor protein p53): biochemical pActivity 5.0
- HPGD (15-hydroxyprostaglandin dehydrogenase): biochemical pActivity 4.62
- LEF: biochemical pActivity 4.9
- SLC22A12 (solute carrier family 22 member 12): cellular pActivity 4.23
- MGAM (maltase-glucoamylase): biochemical pActivity 5.19
- FASN (fatty acid synthase): biochemical pActivity 5.26
- IDH1 (isocitrate dehydrogenase (NADP(+)) 1): biochemical pActivity 5.54
- PTPN1 (protein tyrosine phosphatase non-receptor type 1): biochemical pActivity 5.38
- RORC (RAR related orphan receptor C): biochemical pActivity 4.6
- GAA (alpha glucosidase): biochemical pActivity 5.19
- MEN1 (menin 1): biochemical pActivity 5.58
- MAPT (microtubule associated protein tau): biochemical pActivity 5.1
- NEU1 (neuraminidase 1): biochemical pActivity 5.08
- CYP2C9 (cytochrome P450 family 2 subfamily C member 9): biochemical pActivity 5.3
- KDM4E (lysine demethylase 4E): biochemical pActivity 4.5
- ALOX15 (arachidonate 15-lipoxygenase): biochemical pActivity 5.06
- RELA (RELA proto-oncogene, NF-kB subunit): biochemical pActivity 4.8
- NUDT1 (nudix hydrolase 1): cellular pActivity 6.33
- ALOX12 (arachidonate 12-lipoxygenase, 12S type): biochemical pActivity 5.57
- CYP2D6 (cytochrome P450 family 2 subfamily D member 6 (gene/pseudogene)): biochemical pActivity 4.5
- CYP2C19 (cytochrome P450 family 2 subfamily C member 19): biochemical pActivity 5.0
- PDE4D (phosphodiesterase 4D): inhibitor; biochemical pActivity 5.88; cellular pActivity 5.88
- CGAS (cyclic GMP-AMP synthase): biochemical pActivity 8.4
- KMT2A (lysine methyltransferase 2A): biochemical pActivity 5.58
- PGAM1 (phosphoglycerate mutase 1): biochemical pActivity 5.14
- SI (sucrase-isomaltase): biochemical pActivity 5.19
- MARK4 (microtubule affinity regulating kinase 4): biochemical pActivity 5.75
- SIRT2 (sirtuin 2): biochemical pActivity 5.04
- ALDH1A1 (aldehyde dehydrogenase 1 family member A1): biochemical pActivity 4.4
- HSD17B10 (hydroxysteroid 17-beta dehydrogenase 10): biochemical pActivity 4.7
